Organism: Homo sapiens
Source: Harmonizome dataset DISEASES Text-mining Gene-Disease Association Evidence Scores
Set type: disease
Association: gene-disease associations from automated text-mining of biomedical literature
Measurement: association by text-mining

Genes (243):
TG, TPO, PRSS3, SLC5A8, TSHR, TRH, CTLA4, CD4, HLA-DRB1, PTPN22, SERPINA7, CALCA, FASLG, GAD2, CD79A, HLA-C, CASQ1, IFNA1, POMC, FOXP3, CXCL10, SLC5A5, PICALM, IL2, RET,
INS, CBLIF, PTPN12, PTPRD, CASQ2, FLNB, H2AC20, H2AC18, H2AC19, CD40, HLA-A, ICAM1, LGALS3, PRL, SMUG1, HLA-DQA1, IL1B, PTPN11, PTPN3, AIRE, SLC26A4, IL2RA, SELENOS, IL1A, CXCL9,
TNF, SLC30A10, CXCL11, IL6, THRB, SERPINA6, WEE2, HECA, CRP, OR6F1, LNP1, PTH, ZFAT, SERINC5, CD5, SDF4, KRT19, HSPG2, TNFSF10, PTCH1, CXCR3, TGFB1, ALB, MALT1, DBR1,
ALPG, ALPP, ALPL, LTA, IFNB1, IL4, TRAC, SLC30A8, RTRAF, HLA-DRB4, DYNLT1, VDR, B3GAT1, DUOXA2, SLC36A2, IFNA21, IL18, TNFRSF18, IFNA17, CD40LG, CD19, GHRL, ENO1, IL10, HLA-DPB1,
FCGR2C, GAST, SEM1, FCRL3, BIRC3, NCAM1, CRH, CCL2, SP3, HLA-DQA2, LILRP1, MXD3, IFNA2, HLA-DQB1, DUOXA1, WDR11, REXO1L1P, MPO, CYP27B1, CD3G, DIO1, SST, FKBP1B, C4A, TXNRD2,
TBX1, CA1, LAD1, PLEK2, H2BC6, H2BC8, H2BC10, LHX3, OAT, ABR, HLA-DQB3, EARS2, NELFCD, HSPA1L, NUDT10, TSHB, ITGAM, PTPRC, NDUFA5, SELL, EFL1, CD68, DCT, TP53, NAT9,
EBF3, CSF2, NUMA1, IGF1, LAIR2, MUC15, PRDX1, GC, HRK, CLEC16A, ZNF165, HLX, PDCD1, TXNDC9, VNN2, ACSBG1, HLA-B, GNRH1, CD69, HLA-DRB5, CYS1, SMOC2, UACA, CIAO1, PTPN13,
DUOX1, BCAS3, TNFRSF4, GPX3, GPX4, AFF2, BCL2, CHST2, GLMN, IL12B, DUOX2, F3, PNP, ICAM3, NKX2-1, HBA2, LHCGR, PSIP1, TRIO, KALRN, CXCR5, HSPD1, TNFRSF1B, TNFRSF6B, C3,
TADA3, LPO, PRAMEF12, SERPINB3, THY1, PRTN3, CPLX1, CD276, NCOA4, IFIH1, PTEN, LRP2, TARP, LALBA, RER1, PIP, CD226, CHGA, GRHL1, ACOT7, ENO2, NAA50, SHBG, GHSR, PDGFB,
SRL, NUCB2, GPX1, LYPD1, FCN1, STT3A, ITGAL, ICAM2, PAAF1, GPX7, FLNA, SRSF5, CD59, STN1, CD58, GPX5, CXCL13, PRSS50

Set: thyroiditis
Updating to more specific UMLS_CUI from C0029495 to C0040147. (Human Disease Ontology, DOID_7166)
